Organism: Homo sapiens
Source: Enrichr library Virus-Host PPI P-HIPSTer 2020
Set type: human proteins that interact, or are predicted to interact, with a virus or viral protein
Resource: http://phipster.org/

Genes (33):
STAT3 EZR MSN ELAVL1 CUL3 RAD23B APP HBM BRCA1 TAP2 KDM1A HSPA4 CD8A ACTN4 TERF2 CTNNB1 BAG3 CDK2 POU2F1 PLS3 ATM CSNK2A1 CUL1 SUMO2 YWHAQ
ALB UBC NPM1 GRB2 TP53 EGFR ESR1 SKP1

Gene set: Rhinovirus B69 3D
